Phenotype: decreased transcription during cellular response to hydroxyurea
Species: Schizosaccharomyces pombe
Database: PomBase single-locus phenotype annotations
Description: A cellular process phenotype observed in the vegetative growth phase of the life cycle in which transcription occurs to a lower extent than normal during a cellular response to hydroxyurea. All genes, or a specific subset of genes, may be affected.
Identifier: FYPO:0006676
Synonyms: decreased transcription during cellular response to HU; decreased transcription during cellular response to hydroxyurea during vegetative growth; decreased transcription in response to HU; decreased transcription in response to hydroxyurea; reduced transcription during cellular response to hydroxyurea
Parent terms: is a decreased transcription during vegetative growth

Genes whose perturbation gives this phenotype (1):
- cig2 (G1/S-specific B-type cyclin Cig2): cig2delta-147--44 (partial_nucleotide_deletion, Not assayed or wild type, transcript expression level) PMID:11781565
